# glutathione peroxidase activity

Organism: Candida tropicalis MYA-3404
Source: Gene Ontology annotations
Aspect: molecular function
Evidence codes: IEA electronic annotation

Catalysis of the reaction: 2 glutathione + H2O2 = oxidized glutathione + 2 H2O.

Genes annotated directly: enables, IEA (5):
CTRG_02980 CTRG_02946 CTRG_02948 CTRG_02947 GPX3

Identifier: GO:0004602
Parent terms: is a peroxidase activity
